Gene list: abnormality of the mediastinum
Species: Homo sapiens
Database: Harmonizome dataset HPO Gene-Disease Associations
Link: http://compbio.charite.de/hpoweb/showterm?id=HP:0045026
Set type: phenotype
Association: gene-phenotype associations by mapping disease genes to disease phenotypes
Measurement: association by data aggregation

Genes (20):
- HLA-DRB1 (major histocompatibility complex, class II, DR beta 1)
- MALT1 (MALT1 paracaspase)
- BCL6 (BCL6 transcription repressor)
- RHBDF2 (rhomboid 5 homolog 2)
- LEMD3 (LEM domain containing 3)
- MIF (macrophage migration inhibitory factor)
- PTPN22 (protein tyrosine phosphatase non-receptor type 22)
- IL6 (interleukin 6)
- WT1 (WT1 transcription factor)
- NCF1 (neutrophil cytosolic factor 1)
- BCL2 (BCL2 apoptosis regulator)
- PORCN (porcupine O-acyltransferase)
- NCF4 (neutrophil cytosolic factor 4)
- NCF2 (neutrophil cytosolic factor 2)
- APOE (apolipoprotein E)
- FOXP1 (forkhead box P1)
- EWSR1 (EWS RNA binding protein 1)
- CYBA (cytochrome b-245 alpha chain)
- BIRC3 (baculoviral IAP repeat containing 3)
- CYBB (cytochrome b-245 beta chain)
